Relations of Homo sapiens GAS6 in curated interaction databases, through Pathway Commons

GAS6 interacts with ADAM32 (IntAct/BioGRID) [PMID 28514442, 33961781]; ADAMTS17 (BioGRID) [PMID 33961781]; ARSA (BioGRID) [PMID 33961781]; ATP1B4 (IntAct/BioGRID) [PMID 26186194, 28514442]; AXL (BIND/IntAct/BioGRID/HPRD) [PMID 8621659, 8939948, 14623883, 16362042, 32707033, 36736316]; BAGE2 (BioGRID) [PMID 33961781]; BIN1 (IntAct) [PMID 31413325]; BRD1 (BioGRID) [PMID 31753913]; BRICD5 (BioGRID) [PMID 33961781]; BTNL2 (BioGRID) [PMID 33961781]; C1QB (BioGRID) [PMID 33961781]; C1QTNF9B (BioGRID) [PMID 33961781]; C1orf54 (BioGRID) [PMID 33961781]; CA6 (BioGRID) [PMID 33961781]; CD1B (IntAct/BioGRID) [PMID 26186194, 28514442]; CDH16 (BioGRID) [PMID 33961781]; CLEC12A (IntAct/BioGRID) [PMID 26186194, 28514442, 33961781]; CLEC12B (BioGRID) [PMID 33961781]; CLEC2D (IntAct/BioGRID) [PMID 28514442]; CPA2 (IntAct/BioGRID) [PMID 28514442, 33961781]; CPA5 (IntAct/BioGRID) [PMID 28514442]; CST11 (BioGRID) [PMID 33961781]; CUL3 (BioGRID) [PMID 35563538]; DPP4 (BioGRID) [PMID 34709727]; ECEL1 (BioGRID) [PMID 33961781].
GAS6 interacts with EDN3 (BioGRID) [PMID 33961781]; EVI5 (BioGRID) [PMID 33961781]; FBXO2 (BioGRID) [PMID 33961781]; FSTL4 (BioGRID) [PMID 33961781]; GALNT6 (IntAct/BioGRID) [PMID 28514442]; GGH (BioGRID) [PMID 33961781]; GML (IntAct/BioGRID) [PMID 28514442]; HFE (BioGRID) [PMID 33961781]; HLA-E (IntAct/BioGRID) [PMID 26186194, 28514442, 33961781]; HNRNPL (BioGRID) [PMID 28611215]; IL22RA2 (BioGRID) [PMID 33961781]; KLRB1 (BioGRID) [PMID 33961781]; KLRC1 (BioGRID) [PMID 33961781]; KLRC2 (BioGRID) [PMID 33961781]; LLCFC1 (BioGRID) [PMID 33961781]; LY86 (BioGRID) [PMID 33961781]; LYZL2 (IntAct/BioGRID) [PMID 28514442, 33961781]; MAN1A1 (BioGRID) [PMID 33961781]; MERTK (BioGRID/HPRD) [PMID 8939948]; MPPE1 (IntAct/BioGRID) [PMID 28514442, 33961781]; MSTN (BioGRID) [PMID 33961781]; NTNG1 (IntAct/BioGRID) [PMID 28514442]; OIT3 (BioGRID) [PMID 33961781]; PCDHA3 (IntAct/BioGRID) [PMID 28514442, 33961781]; PCDHB16 (IntAct/BioGRID) [PMID 28514442, 33961781].
GAS6 interacts with PCDHB3 (BioGRID) [PMID 33961781]; PCDHB5 (IntAct/BioGRID) [PMID 28514442, 33961781]; PCDHGC5 (BioGRID) [PMID 33961781]; PRG2 (BioGRID) [PMID 33961781]; PTPN14 (IntAct) [PMID 22810586]; RLN1 (BioGRID) [PMID 33961781]; RTBDN (IntAct/BioGRID) [PMID 26186194, 28514442, 33961781]; SDF2L1 (BioGRID) [PMID 33961781]; SIRPD (BioGRID) [PMID 33961781]; SQSTM1 (BioGRID) [PMID 26043024]; ST14 (BioGRID) [PMID 33961781]; SUN3 (BioGRID) [PMID 33961781]; TCTN2 (IntAct/BioGRID) [PMID 28514442, 33961781]; TIPARP (BioGRID) [PMID 35439318]; TMED6 (IntAct/BioGRID) [PMID 28514442]; TMEM106A (BioGRID) [PMID 33961781]; TMEM87A (BioGRID) [PMID 33961781]; TMPRSS11B (IntAct/BioGRID) [PMID 28514442]; TRIM66 (BioGRID) [PMID 31753913]; TRIM67 (BioGRID) [PMID 36215168]; TYRO3 (BioGRID/HPRD) [PMID 8621659, 8939948]; ULK1 (BioGRID) [PMID 36736316]; WFDC11 (BioGRID) [PMID 33961781]; WNT5A (BioGRID) [PMID 33961781]; ZNF777 (BioGRID) [PMID 33961781].